PCI-30
Homo sapiens, Enrichr library DepMap WG CRISPR Screens Sanger CellLines 2019

Set type: genes whose CRISPR knockout reduces the fitness of a cancer cell line
Resource: https://depmap.org/

Genes (526):
EP400, DNMT1, AMD1, DDX3X, H2BC21, TADA3, UBIAD1, GAPDH, SUB1, SSX5, LIN54, ITM2B, CFL1, TRAPPC13, ACR, FDX1, SPCS1, KLF16, USP7, ORC3, E2F3, KLRC2, CEP78, RPP25L, ELP5,
HNRNPA1, ITGAV, TRA2B, CSN1S1, PGK1, SNRNP48, HMGB1, THG1L, CCNL1, OSBP, SASS6, POLR1D, SOS1, UGP2, EXOSC10, DDX55, EIF4G1, KRTAP21-2, SLC25A41, PTK2, TRMT10C, CEP44, POLR1G, SMG7, FAM171B,
PTMS, NOC3L, HNRNPM, SFTA2, LENEP, MRPL45, CELSR2, FAM204A, H2AC12, EIF4G2, MYL12A, PSAT1, TRIM43, PRDX2, ISY1-RAB43, CD177, TEAD1, DHX35, HUS1, SPRR2G, SCAF1, NUP35, HSPE1-MOB4, NASP, UBE3D,
IST1, CSTF1, ZNF559, NOP2, ARPC3, POMZP3, ZC3H3, ZNF431, OIP5, UNC50, POTEG, FTSJ3, PRP4K, PAF1, WDR83, CTU1, SLC6A8, METAP1, EXTL2, HAPSTR1, SLC3A2, C1D, NUP58, SPMIP10, FXN,
TCEAL9, URM1, HUWE1, CCNYL1, TFAM, RPN1, RTRAF, GTF2H4, CDS2, ERI2, DDX42, EGLN1, TRPM7, GPR61, USP36, UQCR11, ANLN, MRPL49, SCGB1C1, H3C15, FUBP1, PPP1CA, RRP36, NDOR1, ZNF143,
TAF1D, SLF1, DDX51, HNRNPA1L2, CXADR, PKN2, RBM48, CEP192, TBCC, BMF, NOP53, KANSL1, SRPRB, SLC25A33, PFDN1, CNOT1, NAA25, MOB4, EPHA10, ATAD1, TRIM48, SLC25A5, ESCO2, SEC23IP, H3-3B,
RAB1A, LCE2B, ZNF212, KRTAP12-4, TUBA3D, GYPB, XYLT2, GABPB1, IDI1, KRTAP19-6, HSPD1, RNF168, H2AC20, CYFIP1, PRADC1, FNTB, CLASRP, ATP5MC2, ZNF486, DIS3, PRKRA, PTBP1, MRPL41, GFER, DOHH,
CCDC137, NSMCE2, CPAP, ADH5, TLK2, PYURF, CWF19L2, YPEL5, ACER1, MCPH1, SMCHD1, DNAJA1, RUMY4, MAGED4B, CCDC174, RPN2, ZMAT5, CNTNAP3B, DSTN, ITGB5, PPIE, CD3D, KRTAP5-3, LGI1, ZNF593,
CTDNEP1, PDE4DIP, NRBF2, ELP2, POLR3D, RPAIN, MMGT1, NPHP3, DNAJC9, RALBP1, ODF1, FAM168A, ARL1, NHERF4, EXTL3, DDX19A, STX5, ATMIN, WWTR1, SELENOW, NSMCE3, FKBP9, PIH1D2, MAGEA12, FCGR1A,
PRAC1, SYVN1, MIS18BP1, PIGY, CIRSR, STIL, ACTR3, CEMIP2, TUBE1, METTL15, MYH9, POLR1E, GTF3C3, MT1F, LUC7L2, ELP6, ZEB1, HNRNPF, DPAGT1, NACA, RCN2, YWHAE, PTP4A1, KRT81, H2BC26,
COPS3, NSRP1, SFSWAP, NOL11, CTAGE9, NDC1, GMNN, COG1, CALML6, RPL26L1, RAB1B, ZNF181, ALDH9A1, ATG9A, FOXJ1, CWC25, CERS2, DEF8, LARP1, DDX17, DYNLL1, MT1A, IPO7, LENG1, PGS1,
GPI, TRAIP, SVBP, CUL4B, SLC38A2, FAM86C1P, PNKP, TFG, KAT5, RFPL4A, PIGC, VPS54, CXCL2, PNISR, PPAN-P2RY11, PA2G4, CAD, ARPC2, HMGB3, NSMCE1, CCDC86, PRDM10, XRN1, AMY1B, PAXBP1,
OLA1, TIMM50, ACTB, SOFU1, COG8, COA5, KRTAP17-1, SUGT1, TIMM23, SHQ1, KIF20A, AQP7, CTNNBIP1, TRIM61, SLC7A5, SEC16A, NUP42, CHMP1A, HOXA9, TFDP1, CDK2, HEPN1, REV3L, LIG1, LTF,
NOC4L, HMGN4, GLRX5, RNF4, FOSL1, NBAS, AQP12B, NCK1, RPL10, FAM91A1, HSPA13, SNRPC, UBA3, CPSF4, RNASEK, TAF2, H2AC11, GOT2, C19orf53, GOLT1B, CUL1, SPRR1B, CTU2, GFPT1, CDCA5,
EMC4, CENPH, WNT6, MPHOSPH8, VPS13D, H3C11, SEL1L, BARD1, CTAG1B, KDM1A, VTA1, PFDN4, VCX2, WDR7, ADAR, CCAR1, USP14, IPO5, TUBG2, HIKESHI, TEX19, CD200, TAF8, TELO2, DAP,
DROSHA, EIF4B, TRAPPC2L, TOMM20, BRI3, RPS19BP1, BCAP31, MBIP, FAR2, CHMP5, NSMCE4A, CCDC12, H2BC12, FGFR1, TPRKB, NMT1, RFK, TUBB2B, ZNHIT6, FAF2, TRMT11, ARFRP1, TAX1BP3, DRD5, ARHGAP11B,
RPRD1B, HSCB, IFNL2, PPRC1, VPS50, PRCC, GAR1, PLA2G10, LIMS1, RANBP2, MT1B, COQ4, TTF1, ZNF236, YY1, RSPH9, EIF3H, H2AB1, LENG8, NELFE, CEP55, RAP1B, MCTS1, PRB1, NFYB,
CRLS1, TRAPPC12, METTL3, ASCC3, FAHD2B, LAGE3, MED12, EIF4H, FRG1, TBC1D31, KRTAP5-8, SLC7A1, H2AC4, EEF1G, GNB1L, MTFMT, ZMAT2, EMC7, COG4, NFYA, FOXM1, LEMD2, GPX4, GET3, RAB6A,
WNK1, VPS51, RTTN, IDH3A, CEP290, UBE2S, BRCA1, ZNF705D, COX19, MRE11, ELOVL4, MPHOSPH6, CCDC82, BUD13, PSMC5, OGDH, GLRX3, TBP, ARHGEF38, H2AC18, PSMD8, RAD9A, PDCD2, DDX11, NKAPD1,
RHBDF1, MED29, SOD2, FAM133B, CCDC179, NIPBL, DHX33, MMS19, NOTCH2NLA, HSD17B7, MIX23, FDXR, BOLA3, SKA3, RTCB, NHLRC4, FMC1-LUC7L2, EPCAM, RELA, VHL, H2BC17, MRPL10, KRTAP4-7, ZC3H18, RNF103-CHMP3,
DDT, CFAP20, API5, KCTD10, TTLL5, IPPK, SCARF1, CDK12, HEATR3, CDAN1, PARL, POC1A, SNAP23, JUN, PTTG2, UMPS, GOSR1, NUMA1, COX20, DPH1, UGT2B17, GSK3B, GPATCH1, ASPM, INTS5,
COG7
